strychnine
Homo sapiens, Probes & Drugs

Targets (17):
- GLRA3 (glycine receptor alpha 3): biochemical pActivity 8.2
- TAS2R10 (taste 2 receptor member 10): agonist; biochemical pActivity 4.48; cellular pActivity 4.85
- CHRM4 (cholinergic receptor muscarinic 4): allosteric modulator; biochemical pActivity 4.9
- CHRM2 (cholinergic receptor muscarinic 2): allosteric modulator; biochemical pActivity 4.95
- TAS2R46 (taste 2 receptor member 46): agonist; biochemical pActivity 6.37; cellular pActivity 6.16
- CHRM3 (cholinergic receptor muscarinic 3): allosteric modulator; biochemical pActivity 4.95
- CHRNA9 (cholinergic receptor nicotinic alpha 9 subunit): antagonist
- CYP3A4 (cytochrome P450 family 3 subfamily A member 4): biochemical pActivity 4.8
- GLRA2 (glycine receptor alpha 2): biochemical pActivity 8.2
- SCN3A (sodium voltage-gated channel alpha subunit 3): biochemical pActivity 4.68
- SCN1A (sodium voltage-gated channel alpha subunit 1): biochemical pActivity 4.68
- GLRB (glycine receptor beta): biochemical pActivity 8.2
- SCN2A (sodium voltage-gated channel alpha subunit 2): biochemical pActivity 4.68
- CHRNA10 (cholinergic receptor nicotinic alpha 10 subunit): antagonist
- CHRM1 (cholinergic receptor muscarinic 1): neutral, allosteric modulator; biochemical pActivity 4.9
- GLRA1 (glycine receptor alpha 1): antagonist; biochemical pActivity 7.57; cellular pActivity 7.16
- CHRM5 (cholinergic receptor muscarinic 5): allosteric modulator
